Organism: Homo sapiens
Source: Harmonizome dataset HPO Gene-Disease Associations
Set type: phenotype
Association: gene-phenotype associations by mapping disease genes to disease phenotypes
Measurement: association by data aggregation

Genes (82):
HRAS, KANSL1, WASHC5, SALL4, TNNT3, WNT5A, FRAS1, ACVR1, SHH, LFNG, GTF2IRD1, B3GLCT, DLL3, VANGL1, WNT7A, CHRNG, FREM2, HES7, MEOX1, FGFR2, CLIP2, FKRP, GPC3, SUFU, HNF1B,
MBTPS2, PTCH1, SMAD4, IL1RN, ATRX, FLNB, ORC1, MYH3, HGD, CHD7, MNX1, COG1, FUZ, SH2B1, CHRND, CHRNA1, TPM2, FANCB, IKBKG, KRAS, GLI3, TBL2, CCDC22, LIMK1, COL2A1,
SOX2, LRP4, GRIP1, GDF6, SEMA3E, FLNA, BMPER, TNNI2, GDF5, TMCO1, ROR2, ANKRD11, RAD21, NOG, JAG1, TBX6, PTCH2, BAZ1B, LHX1, GDF3, RBM8A, CHRM3, POR, GTF2I, HOXD13,
FGFR1, ELN, MESP2, RFC2, EBP, PUF60, RECQL4

Gene list: vertebral segmentation defect
An abnormality related to a defect of vertebral separation during development. (Human Phenotype Ontology, HP_0003422)
Link: http://compbio.charite.de/hpoweb/showterm?id=HP:0003422
